L-methionine catabolic process
Arabidopsis thaliana, Gene Ontology annotations

The chemical reactions and pathways resulting in the breakdown of L-methionine.

Identifier: GO:0009087
Synonyms: methionine breakdown; methionine catabolism; methionine degradation
Parent terms: is a sulfur amino acid catabolic process; is a L-methionine metabolic process; is a amino acid catabolic process; is a proteinogenic amino acid catabolic process
Aspect: biological process
Evidence codes: TAS traceable author statement

Genes annotated directly (1):
- MGL (methionine gamma-lyase): acts upstream of or within, TAS PMID:17030798
